Organism: Homo sapiens
Source: miEAA, GO Annotations indirect mature

microRNAs (50):
hsa-let-7b-5p, hsa-miR-100-5p, hsa-miR-103a-3p, hsa-miR-1207-5p, hsa-miR-16-5p, hsa-miR-1827, hsa-miR-1913, hsa-miR-196a-5p, hsa-miR-23b-3p, hsa-miR-2682-5p, hsa-miR-3151-5p, hsa-miR-324-3p, hsa-miR-328-3p, hsa-miR-331-3p, hsa-miR-339-5p, hsa-miR-34a-5p, hsa-miR-34b-5p, hsa-miR-34c-5p, hsa-miR-4421, hsa-miR-4446-3p, hsa-miR-4447, hsa-miR-4472, hsa-miR-449a, hsa-miR-449b-5p, hsa-miR-449c-5p,
hsa-miR-4720-3p, hsa-miR-4763-3p, hsa-miR-484, hsa-miR-486-3p, hsa-miR-491-5p, hsa-miR-551b-3p, hsa-miR-5587-3p, hsa-miR-5693, hsa-miR-5699-3p, hsa-miR-6132, hsa-miR-6721-5p, hsa-miR-6742-5p, hsa-miR-6748-3p, hsa-miR-6762-3p, hsa-miR-6773-3p, hsa-miR-6796-3p, hsa-miR-6796-5p, hsa-miR-6829-5p, hsa-miR-6836-5p, hsa-miR-6860, hsa-miR-6879-3p, hsa-miR-6882-3p, hsa-miR-92a-3p, hsa-miR-99a-3p, hsa-miR-99b-3p

microRNA set: negative regulation of non-motile cilium assembly (GO:1902856)
